Organism: Mus musculus
Source: miEAA, miRPathDB GO Biological process mature

microRNAs (1):
- mmu-miR-211-5p

microRNA set: atrioventricular canal development
